Organism: Dictyostelium discoideum
Source: Gene Ontology annotations
Aspect: molecular function
Evidence codes: IBA biological aspect of ancestor; IEA electronic annotation; ISS sequence or structural similarity

Genes annotated directly (2):
- uae1: enables, IEA; ISS; IBA
- DDB_G0277047 (hypothetical protein): enables, IEA; IBA

GO term: ubiquitin activating enzyme activity
Catalysis of the reaction: E1 + ubiquitin + ATP--> E1-ubiquitin + AMP + PPi, where the E1-ubiquitin linkage is a thioester bond between the C-terminal glycine of Ub and a sulfhydryl side group of an E1 cysteine residue. This is the first step in a cascade of reactions in which ubiquitin is ultimately added to a protein substrate.
Identifier: GO:0004839
Parent terms: is a ubiquitin-like modifier activating enzyme activity
